Organism: Homo sapiens
Source: ChEA3 tissue library, brain
Content: genes co-expressed with the factor in samples of this tissue

Co-expressed genes (300):
CTB-63M22.1, RPS13, RPS21, RPL36, RPL10A, AC016739.2, RPL11, RPL13, RPS2, RPL22, RPL37A, AC010970.2, RPL38, ZNF90, IRX3, RPL17-C18orf32, IGDCC3, RPL28, RP11-621K7.1, RPL24, RP11-864N7.2, AC006386.1, AC012005.1, RPS20, RPL17,
RPLP0P2, NACA, RPL12, TMA7, RPS26, RPS17, RPL35A, FAM110A, AC018738.2, RPS16, RP11-36C20.1, RPL35, RPS29, RPL32, RP11-452G18.2, RPSA, NOP53, RPL27, RANBP1, RPL6, RPS28, SNRPF, AC090498.1, RPL7A, RPS8,
RPS23, ANP32B, H3-3A, RPS10, LRRC75A, RPL23, RPL23A, ATP5F1AP2, RPL37, SNRPD1, NACA4P, MTND5P34, MRPS35P2, RP11-507A3.1, RP5-824H1.1, AP000350.8, PRR20FP, RFPL4AP7, ELOCP15, ELOCP8, RP11-366N18.5, AC003958.6, TSPY18P, TSPY19P, ELOCP35,
CT476828.1, CT476828.10, CT476828.12, CT476828.13, CT476828.14, CT476828.16, CT476828.17, CT476828.18, CT476828.19, CT476828.2, CT476828.23, CT476828.24, CT476828.25, CT476828.3, CT476828.4, CT476828.6, CT476828.9, ELOCP12, ELOCP6, IGHD2OR15-2A, IGHD2OR15-2B, GU182353.5, GU182355.5, AC005042.1, AC006499.9,
AC008622.1, AC010518.2, AC011380.1, AC012363.1, AC016734.1, AC022210.1, AC026449.1, AC055866.1, AC063956.1, AC063956.2, AC069499.1, AC073130.2, AC098784.1, AC104581.1, AC105009.1, AL135842.1, AL138751.1, AL158839.1, AL162426.1, AL356135.1, AP001888.1, CH17-184J24.5, CR759815.1, CR847794.1, CT476828.15,
CT476828.7, CT476828.8, GU182339.12, GU182339.6, GU182343.5, GU182347.12, GU182352.6, GU182354.3, GU182354.5, GU182358.3, IGHD1-1, IGHD1-14, IGHD1-20, IGHD1-26, IGHD1-7, IGHD1OR15-1A, IGHD1OR15-1B, IGHD2-15, IGHD2-2, IGHD2-21, IGHD2-8, IGHD3-16, IGHD3-22, IGHD3-3, IGHD3-9,
IGHD4-11, IGHD4-17, IGHD4-23, IGHD4-4, IGHD4OR15-4A, IGHD4OR15-4B, IGHD5-12, IGHD5-18, IGHD5-24, IGHD5-5, IGHD5OR15-5A, IGHD5OR15-5B, IGHD6-13, IGHD6-19, IGHD6-25, IGHD6-6, IGHD7-27, IGHVIII-22-2, MICG, NMTRS-TGA3-1, RP1-66C13.2, RP11-145M9.2, RP11-157B13.10, RP11-324E6.8, RP11-467N20.8,
RP4-655C5.7, RP6-166C19.18, RP6-166C19.23, TEX28P1, TEX28P2, TRBD1, TRDD1, TRDD2, TRDD3, USP9YP24, VN1R105P, WI2-1043J20.1, XXBAC-BCX105G6.11, ZNF736P12Y, IGHJ1P, RP11-395E19.5, IGLV3-30, GU182360.3, RP11-1437A8.2, KRT18P53, RP11-586K12.7, AL049872.1, RP5-1021I20.7, AC018902.1, TSPY16P,
RP11-564H18.1, RP11-651H2.1, AC007322.5, REXO1L9P, CH17-184J24.3, CH17-184J24.4, CH17-220P3.1, CH17-220P3.2, CH17-220P3.3, CTD-3216D2.4, RP11-453N3.7, RP11-434J24.3, TSPY21P, MTND1P1, TRBJ2-1, IGKV2-36, RP11-468N14.3, RP11-552E4.4, RP11-163I18.2, IGLJ4, CT47A6, IGHVII-67-1, ELOCP13, ZYXP1, RP6-166C19.17,
RP6-166C19.20, RP11-147B8.3, IGHV3-65, AC009121.1, IGHVIII-26-1, IGHV1-14, RP11-373F14.1, AC078974.2, IGKV2-4, RP11-790L1.3, LL22NC03-102D1.16, IGHVIII-67-3, LCE3B, HSFY7P, HSFY8P, RP11-390C19.1, RP11-736K12.1, RP11-56L13.6, MTND2P3, AC010518.3, RP11-413N13.1, AC007967.2, RP11-443C10.3, IGKV2D-36, IGHVII-65-1,
KRTAP9-11P, RP11-429G17.2, IGHJ2P, RP11-417P24.1, RP11-726G23.6, CDY2B, KRTAP9-10P, IGLV3-17, RP11-726G23.3, CTD-2151L9.2, RP11-539E17.3, RP11-100N3.2, RP11-467N20.11, RP11-408E5.8, RP11-378N18.1, RP11-27G13.5, ZNF736P4Y, SPRR2C, AC010655.1, MTND3P20, GS1-388B5.8, PLCE1P1, IGHV1OR16-2, AC015818.6, CTD-2526L21.2,
HSFY6P, RAB9AP1, RAB9AP3, IGHV1-68, RP1-249C1.1, RP11-5P18.11, RP11-373F14.2, RP11-303G3.10, RP5-1193P9.2, IGKV3D-31, RPL37P21, RP11-380N8.6, TAAR7P, RP1-43O17.2, RP1-300I2.3, DUX4L1, DUX4L2, DUX4L3, DUX4L5, DUX4L6, CTHRC1P1, RPL7AP13, IGHJ3P, RP11-485B17.3, RP13-77O11.12

Transcription factor: IRX5 (iroquois homeobox 5)
